Organism: Homo sapiens
Source: Probes & Drugs

Targets (8):
- GUSB (glucuronidase beta): biochemical pActivity 5.23
- HSD17B1 (hydroxysteroid 17-beta dehydrogenase 1): biochemical pActivity 5.96
- GAA (alpha glucosidase): biochemical pActivity 4.5
- MAPT (microtubule associated protein tau): biochemical pActivity 4.9
- DYRK1A (dual specificity tyrosine phosphorylation regulated kinase 1A): biochemical pActivity 4.95
- LYZ1: biochemical pActivity 5.01
- POLB (DNA polymerase beta): biochemical pActivity 4.5
- HSD17B2 (hydroxysteroid 17-beta dehydrogenase 2): biochemical pActivity 5.69

Compound: PD119687
